Organism: Caenorhabditis elegans
Source: WormBase anatomy annotations

Genes expressed here (2):
- egl-13 (HMG box domain-containing protein;Transcription factor egl-13): WBPaper00044057
- egl-46 (Transcription factor egl-46): WBPaper00044057

Structure: QL.ap nucleus
nucleus of pedigree QL.ap
Identifier: WBbt:0002622
Parent terms: is a nucleus; is a Nucleus; part of PQR
